Gene set: hsa-miR-2861
Species: Homo sapiens
Database: Harmonizome dataset TargetScan Predicted Conserved microRNA Targets
Link: http://www.targetscan.org/cgi-bin/targetscan/vert_70/targetscan.cgi?mirg=hsa-miR-2861
Set type: microRNA
Association: target gene-microRNA associations predicted using conserved miRNA seed sequences
Measurement: association by computational motif search

Genes (293):
CHMP1B, ESYT1, RDH12, KIFBP, CPSF2, GADL1, FURIN, PMFBP1, CLLU1-AS1, MAP3K12, IRAG1, STOML1, PDK4, C22orf46P, SHISA9, NCF2, HPCA, USP30, COMMD9, FAM131B, MTMR3, CAPNS1, PCDHGB1, PCDHGA3, PCDHGA2,
PCDHGA1, PCDHGA8, RRBP1, PCDHGB2, KIAA0753, PCDHGB7, PCDHGB6, CCN4, PCDHGB4, PCDHGB5, PCDHGA10, PCDHGA5, PCDHGA4, PCDHGA7, PCDHGA6, PCDHGC3, PCDHGB3, THRAP3, PCDHGC5, GJB3, PCDHGA12, RBPJL, PCDHGA11, PCDHGA9, POMGNT1,
PCDHGC4, RAB15, SSPN, DRAXIN, COL11A2, P2RX4, ARHGDIA, EDA, UBE2O, MRPL38, FOXN3, TMEM201, ZBTB7C, LUZP1, CHRM1, SOS1, TEAD3, STARD9, SVOP, AFAP1L2, PPP1CA, HK3, P2RY2, HOXD11, CHRAC1,
GDE1, TRIM63, MYLK2, MEDAG, HOXB4, VAT1L, SMARCD2, P3H1, PACS1, KIF6, FPGS, PC, E2F2, SUPT16H, ST3GAL3, POR, MNT, BBS1, CEMIP2, ASIC4, ORMDL1, PPT1, SLC30A2, MDGA1, HMG20A,
BLOC1S3, GGA1, CD244, ZNFX1, RIMS4, IRAK1, GNB5, CCDC9B, TPM3, NEUROD2, PPP1R13B, PTPRD, SLC26A9, LHFPL2, HCN3, PLEKHG4, ARFIP2, MRTFA, SPOCK2, CCDC174, UBE3B, SLC6A9, UAP1L1, UBXN10, IRF1,
MMP24, SIRPA, RIC3, TRIP12, CNBP, PRSS21, MARK2, SUSD6, VSX2, CHTF8, EPHA8, SPRYD3, SCAMP5, ADAMTS14, PAX8, KCTD15, DHRS13, NLGN2, ALX4, SND1, MAP2K5, ERI3, FOXP4, ABLIM1, IMPA2,
VGLL4, MATCAP1, ELOVL3, DDTL, VPS36, VTI1A, SEMA3B, MAPK8IP3, MIEF1, PA2G4, FOXD2, ZFTA, ANKRD52, DCHS1, SP1, EHMT2, OTUB1, PPP1R10, TMEM132A, SYN1, CPNE7, BDH2, CSRP1, ATXN7L3, KIF3C,
SENP1, KCNE5, TATDN2, HNRNPUL2, LRP4, PPT2, GOLGA1, PML, KRI1, SHISA4, NAA60, CAD, PALM, CAPN6, WDR81, NPAS4, SDC1, ELAVL3, UNC119B, BSDC1, CTSF, OSBP2, DRD2, MIDEAS, ADCYAP1R1,
FLNC, KIF17, PRR14L, GNAI2, TTLL3, BCAM, BBC3, TNS1, SEPTIN3, CAMKV, EXTL1, RAB11FIP4, RGS14, CBLN3, PPP2R1A, KMT2C, ARL4C, BOK, POLL, SLC12A4, SARM1, SIGMAR1, SLC25A34, BRK1, DGKE,
CIB2, CYP4F22, TRA2B, GPD1, ZNF710, SRC, MSI1, NUFIP2, MAPT, VPS37D, EMX1, UCK2, YPEL2, POFUT1, HSPG2, CLPB, EEIG1, PRKAB2, SLC11A1, RNASE13, TENM1, CADM4, TBX15, CACNA2D2, DCAF11,
HTT, PAX2, BMP8A, TGFB1, DMBX1, TLX3, SLC46A1, C19orf12, SCRT2, FZD3, CTNS, MAP3K20, NXPH3, ARPC4-TTLL3, RASD2, TMOD2, KCNN1, RBM3, ATP2B2, ZNF629, N4BP3, USP2, ZBTB47, SLC12A6, SP3,
GRIN3A, CBX5, MTHFR, C10orf105, AMER1, CPLX2, VAPA, SZRD1, NAA40, SHE, AKNA, ZNRF1, PPARA, NSMF, BMF, MLH3, CHST3, SGPL1
